Organism: Homo sapiens
Source: Harmonizome dataset HMDB Metabolites of Enzymes
Set type: metabolite
Association: protein-metabolite associations by manual literature curation
Measurement: association by literature curation

Genes (34):
- CETP (cholesteryl ester transfer protein)
- LIPC (lipase C, hepatic type)
- APOA4 (apolipoprotein A4)
- PNPLA3 (patatin like domain 3, 1-acylglycerol-3-phosphate O-acyltransferase)
- SLC27A1 (solute carrier family 27 member 1)
- MOGAT2 (monoacylglycerol O-acyltransferase 2)
- APOC3 (apolipoprotein C3)
- CEL (carboxyl ester lipase)
- DGAT2 (diacylglycerol O-acyltransferase 2)
- MTTP (microsomal triglyceride transfer protein)
- APOE (apolipoprotein E)
- MGLL (monoglyceride lipase)
- CPT1A (carnitine palmitoyltransferase 1A)
- PNLIPRP2 (pancreatic lipase related protein 2 (gene/pseudogene))
- CPT2 (carnitine palmitoyltransferase 2)
- MOGAT1 (monoacylglycerol O-acyltransferase 1)
- MOGAT3 (monoacylglycerol O-acyltransferase 3)
- LPL (lipoprotein lipase)
- PNLIP (pancreatic lipase)
- APOA5 (apolipoprotein A5)
- PLB1 (phospholipase B1)
- APOA1 (apolipoprotein A1)
- LIPG (lipase G, endothelial type)
- PNPLA4 (patatin like domain 4, phospholipase and triacylglycerol lipase)
- DGAT1 (diacylglycerol O-acyltransferase 1)
- APOB (apolipoprotein B)
- LIPF (lipase F, gastric type)
- CPT1B (carnitine palmitoyltransferase 1B)
- LIPA (lipase A, lysosomal acid type)
- PNLIPRP1 (pancreatic lipase related protein 1)
- CES1 (carboxylesterase 1)
- P4HB (prolyl 4-hydroxylase subunit beta)
- CD36 (CD36 molecule (CD36 blood group))
- LIPE (lipase E, hormone sensitive type)

Gene list: TG(18:2(9Z,12Z)/20:4(5Z,8Z,11Z,14Z)/22:5(7Z,10Z,13Z,16Z,19Z))
Link: http://www.hmdb.ca/metabolites/HMDB52693
